Fibrosis
Homo sapiens, Harmonizome dataset DisGeNET Gene-Phenotype Associations

Link: https://www.disgenet.org/browser/0/1/0/C0016059
Set type: phenotype
Association: gene-phenotype associations curated from genetic association studies
Measurement: genetic association by data aggregation from genome-wide association and other genetic association studies

Genes (180):
CDKN1A, IL13, TCF3, AQP2, CYP19A1, MMP9, TNF, IL5, NPR1, GSTP1, NPPB, PHOX2A, CXCL8, FGF2, CCND1, HGF, CCL11, SIRT1, GNA12, HDAC4, TYMP, EGR1, F2RL1, GSTM1, FURIN,
MAP2K7, PDGFRA, CCL2, HFE, SERPINE1, ATP7B, MAPK1, IFNGR1, PRKCA, CALR, SFTPC, SSPN, IL10, SOD2, SGK1, PLA2G5, IGF1, F3, NPHP3, FAS, PON1, ACE, IL1B, RAC1, TLR4,
TIMP1, STAT3, COL3A1, SPP1, TLR7, BDKRB1, ADRA2C, MAPK14, CHI3L1, CMA1, NR3C2, MIF, COL1A2, PIK3CG, PDGFB, LGALS3, GC, YWHAQ, LOXL2, CSF3, KLF15, IL1RN, GPX4, CX3CR1, ATP6AP2,
GREM1, CXCL12, SPARC, ICAM1, C5, SMURF2, REN, ACTG2, PDGFRB, COL18A1, LEPR, EPO, MCM2, TGFB2, MMP7, TGFB1, P2RY6, EGFR, KLK1, AREG, TP53, PPARG, SERPINB3, ADORA2A, PRKCB,
THBS1, TGFBR2, BMP4, HMOX1, FHIT, ALB, ADRA2A, FBRS, CHRNA1, PDGFD, TLR5, CTNNB1, CCNE1, CDKN1B, STAT1, CHIT1, FECH, THG1L, CYP1A1, AGT, CD14, GMNN, COL1A1, CYP2E1, AGTR1,
ANGPT1, CCN2, CCNA2, MMP2, DCN, CYP11B1, NCAM1, WT1, AGTR2, ADCY5, IFNG, EDN1, HDAC3, APOM, ITGA3, GSTT1, FGF7, DCXR, AGER, CCND2, ATM, IL4, MATN2, MYCL, VIM,
SFRP1, CAV1, WNT4, IL6ST, RHOA, LUM, KIF21A, SLC27A2, PDGFC, CFTR, FASLG, ADRB2, AKT1, PRKCE, WEE1, MBL2, IL6, MAPK3, CDC42, TALDO1, TGFB3, MKI67, SPHK1, PTGS2, CDK4,
AQP3, VEGFA, TAC1, LOX, SOCS3
